GO Molecular Function Annotations 2025
Organism: Homo sapiens
Source: Harmonizome
curated annotations of genes with molecular functions

## RNA transmembrane transporter activity
Catalysis of the transfer of RNA, ribonucleic acid, from one side of a membrane to the other. (Gene Ontology, GO_0051033)
Genes: SIDT1, SIDT2

## phosphoglycerate dehydrogenase activity
Catalysis of the reaction: 3-phosphoglycerate + NAD+ = 3-phosphohydroxypyruvate + NADH + H+. (Gene Ontology, GO_0004617)
Genes: PHGDH

## tRNA-intron endonuclease activity
Catalysis of the endonucleolytic cleavage of pre-tRNA, producing 5'-hydroxyl and 2',3'-cyclic phosphate termini, and specifically removing the intron. (Gene Ontology, GO_0000213)
Genes: TSEN2, TSEN34

## pyruvate kinase activity
Catalysis of the reaction: ATP + pyruvate = ADP + phosphoenolpyruvate. (Gene Ontology, GO_0004743)
Genes: PKLR, PKM

## RNA guanylyltransferase activity
Catalysis of the posttranscriptional addition of a guanyl residue to the 5' end of an RNA molecule. (Gene Ontology, GO_0008192)
Genes: RNGTT, THG1L

## threonine deaminase activity
Genes: SBDS, SDSL

## histone H4K20me2 reader activity
Genes: KDM4A, TP53BP1

## thiomorpholine-carboxylate dehydrogenase activity
Catalysis of the reaction: NAD(P)+ + thiomorpholine-3-carboxylate = NAD(P)H + 3,4-dehydro-1,4-thiomorpholine-3-carboxylate. (Gene Ontology, GO_0047127)
Genes: CRYM

## acetylcholine transmembrane transporter activity
Catalysis of the transfer of acetylcholine from one side of the membrane to the other. Acetylcholine is an acetic acid ester of the organic base choline and functions as a neurotransmitter, released at the synapses of parasympathetic nerves and at neuromuscular junctions. (Gene Ontology, GO_0005277)
Genes: SLC18A3, SLC22A1, SLC22A2, SLC22A4

## DNA topoisomerase binding
Interacting selectively and non-covalently with a DNA topoisomerase. (Gene Ontology, GO_0044547)
Genes: DNAJC5, SETMAR, SRSF1, TOPORS

## ribonuclease III activity
Catalysis of the endonucleolytic cleavage of RNA with 5'-phosphomonoesters and 3'-OH termini; makes two staggered cuts in both strands of dsRNA, leaving a 3' overhang of 2 nt. (Gene Ontology, GO_0004525)
Genes: DICER1, DROSHA, MRPL44

## androsterone dehydrogenase (B-specific) activity
Catalysis of the reaction: NAD(P)+ + androsterone = NAD(P)H + H+ + 5-alpha-androstane-3,17-dione. The reaction is B-specific (i.e. the pro-S hydrogen is transferred from the 4-position of reduced nicotinamide cofactor) with respect to NAD(P)+. (Gene Ontology, GO_0047042)
Genes: AKR1C1

## dihydropyrimidinase activity
Catalysis of the reaction: 5,6-dihydrouracil + H2O = 3-ureidopropionate. (Gene Ontology, GO_0004157)
Genes: CRMP1, DPYS, DPYSL2, DPYSL3, DPYSL4, DPYSL5

## potassium:sodium symporter activity
Genes: SLC12A1, SLC12A2, SLC12A3

## galactose:proton symporter activity
Genes: SLC45A1

## phospholipase D activator activity
Genes: AKR1B10, ARF4

## oligonucleotidase activity
Genes: PDE12

## hydrogen peroxide channel activity
Genes: AQP11, AQP9, MINDY4

## deUFMylase activity
Genes: UFSP1, UFSP2

## histone H3K4 dimethyltransferase activity
Genes: NSD3

## 4-hydroxybenzoate polyprenyltransferase activity
Genes: COQ2

## hyaluronoglucuronidase activity
Catalysis of the random hydrolysis of 1,3-linkages between beta-D-glucuronate and N-acetyl-D-glucosamine residues in hyaluronate. (Gene Ontology, GO_0033906)
Genes: HYAL2, HYAL3

## arylesterase activity
Catalysis of the reaction: a phenyl acetate + H2O = a phenol + acetate. (Gene Ontology, GO_0004064)
Genes: APMAP, CA1, CA2, PON1, PON2, PON3

## adenylylsulfatase activity
Genes: FHIT

## uracil transmembrane transporter activity
Genes: SLC29A1, SLC29A2, SLC29A3

## aryldialkylphosphatase activity
Catalysis of the reaction: aryl dialkyl phosphate + H2O = dialkyl phosphate + an aryl alcohol. (Gene Ontology, GO_0004063)
Genes: PON1

## galactose:sodium symporter activity
Genes: SLC5A1

## promoter-enhancer loop anchoring activity
Genes: AHDC1, MSL2, PCBP2, RUVBL2

## 2-hydroxyglutarate dehydrogenase activity
Catalysis of the reaction: (S)-2-hydroxyglutarate + acceptor = 2-oxoglutarate + reduced acceptor. (Gene Ontology, GO_0047545)
Genes: L2HGDH

## amidophosphoribosyltransferase activity
Catalysis of the reaction: 5-phospho-beta-D-ribosylamine + L-glutamate + diphosphate = 5-phospho-alpha-D-ribose 1-diphosphate + L-glutamine + H(2)O. (Gene Ontology, GO_0004044)
Genes: COASY

